Organism: Homo sapiens
Source: Rat Genome Database disease ontology annotations (part 2 of 3)
Further genes annotated only to more specific terms: 1788
Evidence codes: EXP inferred from experiment; IAGP association of genotype and phenotype; IDA direct assay; IEA electronic annotation; IEP expression pattern; IMP mutant phenotype; ISO sequence orthology

Genes annotated directly, continued:
- GLIS2: IAGP from ClinVar; IAGP from ClinVar PMID:25741868
- TNS2: IAGP from ClinVar PMID:28492532
- CIT: IAGP from ClinVar; IAGP from ClinVar PMID:25741868
- GJB2: IAGP from ClinVar PMID:12792423
- POT1: IAGP from ClinVar PMID:25741868
- SUOX: IAGP from ClinVar PMID:25741868
- COL13A1 (collagen type XIII alpha 1 chain): IAGP from ClinVar; IAGP from ClinVar PMID:25741868
- CLTCL1: IAGP from ClinVar; IAGP from ClinVar PMID:22511880
- DNMT3B: IAGP from ClinVar PMID:25741868
- POLE: IAGP from ClinVar; IAGP from ClinVar PMID:25741868
- MYH7B: IAGP from ClinVar; IAGP from ClinVar PMID:28492532
- LAMB2: IAGP from ClinVar; IAGP from ClinVar PMID:20556798; IAGP from ClinVar PMID:25741868
- ANKRD26 (ankyrin repeat domain 26): IAGP from ClinVar PMID:25741868; IAGP from ClinVar PMID:28492532
- FLAD1: IAGP from ClinVar PMID:25741868
- POLD1 (DNA polymerase delta 1, catalytic subunit): IAGP from ClinVar PMID:25741868
- LRP5: IAGP from ClinVar PMID:15024691
- STIM1 (stromal interaction molecule 1): IAGP from ClinVar PMID:25741868
- PRAME: EXP from CTD PMID:16179254
- C1QC: IAGP from ClinVar; IAGP from ClinVar PMID:25741868
- PDHX: treatment, IAGP PMID:31089155
- SPARC: IAGP from ClinVar PMID:25741868
- BBS5: IAGP from ClinVar; IAGP from ClinVar PMID:25741868
- SCARB1: IAGP from ClinVar; IAGP from ClinVar PMID:25741868
- POR (cytochrome p450 oxidoreductase): IAGP from ClinVar; IAGP from ClinVar PMID:14758361; IAGP from ClinVar PMID:28492532
- AIP (AHR interacting HSP90 co-chaperone): IAGP from ClinVar PMID:22720333
- MYLK (myosin light chain kinase): IAGP from ClinVar; IAGP from ClinVar PMID:25741868
- KIF1C: IAGP from ClinVar; IAGP from ClinVar PMID:25741868

Genes annotated directly: IAGP from ClinVar (5341):
A1BG-AS1, AAAS, AACS, AAGAB, AAK1, AAR2, AASDH, AASS, AATF, ABAT, ABCA10, ABCA2, ABCA3, ABCA6, ABCA7, ABCA8, ABCA9, ABCB10, ABCB4, ABCB5, ABCB6, ABCB9, ABCC1, ABCC3, ABCC6,
ABCC9, ABCF1, ABCG1, ABCG2, ABHD10, ABHD12, ABHD12B, ABHD14B, ABHD17B, ABHD18, ABI2, ABI3BP, ABL1, ABL2, ABLIM1, ABLIM2, ABLIM3, ABR, ABTB2, ABTB3, AC068587.4, AC107959.4, ACAA2, ACACA, ACACB,
ACAD10, ACAD9, ACAP1, ACAP3, ACAT1, ACAT2, ACER3, ACLY, ACOT11, ACOT12, ACOX1, ACOX2, ACP6, ACRBP, ACSBG1, ACSF3, ACSL3, ACSL5, ACSL6, ACSM5, ACSM6, ACSS3, ACTG2, ACTL6A, ACTN1,
ACTR1A, ACTR3B, ACTR3C, ACTR5, ACVR1B, ACVR2A, ACVR2B, ACYP2, ADA2, ADAM11, ADAM19, ADAM21, ADAM33, ADAM9, ADAMTS1, ADAMTS13, ADAMTS14, ADAMTS15, ADAMTS16, ADAMTS18, ADAMTS19, ADAMTS2, ADAMTS5, ADAMTS6, ADAMTS7,
ADAMTS8, ADAMTSL1, ADAMTSL3, ADAP1, ADAP2, ADAR, ADARB1, ADARB2, ADCK1, ADCK2, ADCY1, ADCY2, ADCY3, ADCY4, ADCY7, ADCYAP1, ADCYAP1R1, ADD3, ADGB, ADGRA2, ADGRA3, ADGRB1, ADGRB2, ADGRB3, ADGRD1,
ADGRE1, ADGRE5, ADGRF1, ADGRF5, ADGRG1, ADGRG4, ADGRG6, ADGRL2, ADGRL3, ADGRL4, ADGRV1, ADH5, ADIG, ADIPOR1, ADIPOR2, ADNP2, ADPGK, ADPRHL1, ADPRS, ADSL, AEN, AFAP1L1, AFDN, AFF1, AFF2,
AFF3, AFF4, AFTPH, AGAP1, AGAP2, AGAP3, AGAP5, AGBL1, AGBL5, AGER, AGK, AGMO, AGO2, AGO3, AGPAT3, AGR3, AGTPBP1, AHCTF1, AHI1, AHI1-DT, AHR, AIDA, AIF1L, AIFM2, AIFM3,
AIMP1, AIRE, AJAP1, AK2, AK3, AK9, AKAP1, AKAP10, AKAP11, AKAP12, AKAP13, AKAP17A, AKAP6, AKAP8, AKAP9, AKIP1, AKIRIN2, AKNA, AKR1A1, AKR1E2, AKR7A2, AKR7A3, AKT1, AKT2, ALAD,
ALB, ALDH16A1, ALDH1A1, ALDH1L1, ALDH3B1, ALDH4A1, ALDH5A1, ALDH9A1, ALG12, ALG13, ALG1L2, ALG6, ALG9, ALKBH2, ALKBH3, ALKBH8, ALMS1, ALOX15B, ALOX5, ALPL, ALS2, ALS2CL, AMBP, AMBRA1, AMFR,
AMIGO2, AMMECR1L, AMPD3, AMPH, AMZ1, ANAPC1, ANAPC4, ANGPT1, ANK1, ANK2, ANK3, ANKAR, ANKDD1B, ANKFN1, ANKH, ANKK1, ANKLE2, ANKMY1, ANKRD11, ANKRD13A, ANKRD13C, ANKRD16, ANKRD17, ANKRD22, ANKRD24,
ANKRD27, ANKRD30A, ANKRD30BL, ANKRD33, ANKRD36, ANKRD42, ANKRD44, ANKRD6, ANKRD62, ANKS1B, ANKZF1, ANO1, ANO10, ANO3, ANO5, ANO8, ANO9, ANP32B, ANP32E, ANPEP, ANTXR2, ANXA1, ANXA10, ANXA13, ANXA2,
ANXA2R-OT1, ANXA4, ANXA5, ANXA6, AOC2, AOC3, AOPEP, AOX1, AP1B1, AP1M1, AP1S3, AP2A1, AP2B1, AP3B1, AP3D1, AP5M1, APAF1, APBA2, APBB1, APBB1IP, APBB3, APC, APC2, APEX2, APH1B,
API5, APLP1, APLP2, APOA2, APOBEC3C, APOBEC3F, APOBR, APOC1, APOE, APOH, APOL2, APOL4, APOLD1, APP, APPBP2, APPL1, APTX, AQP9, AR, ARAP1, ARAP2, ARAP3, ARCN1, ARF6, ARFGAP3,
ARFGEF1, ARFGEF3, ARFRP1, ARHGAP10, ARHGAP11B, ARHGAP17, ARHGAP18, ARHGAP21, ARHGAP23, ARHGAP25, ARHGAP26, ARHGAP27, ARHGAP30, ARHGAP31, ARHGAP32, ARHGAP4, ARHGAP42, ARHGAP45, ARHGAP5, ARHGAP9, ARHGDIA, ARHGEF1, ARHGEF10L, ARHGEF12, ARHGEF17,
ARHGEF18, ARHGEF2, ARHGEF28, ARHGEF3, ARHGEF37, ARHGEF4, ARHGEF5, ARHGEF7, ARID1A, ARID1B, ARID2, ARID4A, ARID4B, ARID5B, ARIH2, ARK2C, ARK2N, ARL14EP, ARL2BP, ARL4D, ARL5B, ARL6IP6, ARL8B, ARLN, ARMC1,
ARMC10, ARMC3, ARMC6, ARMC8, ARMC9, ARMCX4, ARMH1, ARMH3, ARMH4, ARNT, ARNT2, ARPC2, ARPP19, ARPP21, ARRB1, ARRDC1, ARRDC5, ARSA, ARSF, ARSK, ART5, ARVCF, ASAH1, ASAP1, ASAP2,
ASAP3, ASB1, ASB2, ASB9, ASCC2, ASCC3, ASCL1, ASGR1, ASGR2, ASH1L, ASH2L, ASIC1, ASIC3, ASL, ASMT, ASMTL, ASNSD1, ASPM, ASTN2, ASXL2, ATAD2, ATAD2B, ATAD3B, ATAD3C, ATF2,
ATF6, ATF6B, ATF7IP2, ATG13, ATG16L1, ATG2A, ATG9A, ATG9B, ATL1, ATL2, ATP10A, ATP10B, ATP10D, ATP11B, ATP11C, ATP12A, ATP13A3, ATP13A4, ATP1A2, ATP1B1, ATP1B3, ATP1B4, ATP2A2, ATP2B1, ATP2B3,
ATP2C1, ATP5F1B, ATP5F1D, ATP5ME, ATP5PO, ATP6V0A2, ATP6V0D2, ATP6V0E1, ATP6V1B2, ATP6V1C1, ATP6V1C2, ATP6V1E1, ATP6V1G1, ATP6V1H, ATP7A, ATP8B2, ATP8B3, ATP8B4, ATP9A, ATP9B, ATPSCKMT, ATR, ATXN1, ATXN10, ATXN2,
ATXN2L, ATXN7, ATXN7L1, AUH, AUP1, AURKAIP1, AVEN, AXDND1, AXL, AZI2, AZIN2, B4GALNT2, B4GALNT3, B4GALNT4, B4GALT2, B4GALT7, BABAM1, BACH1, BACH2, BAG6, BAHCC1, BAIAP2, BAIAP2L2, BAIAP3, BARD1,
BATF2, BAZ1A, BAZ2A, BBS1, BBS4, BBS7, BBX, BCAR1, BCAR3, BCAS1, BCAS3, BCAT2, BCKDHA, BCKDHB, BCL11B, BCL2L11, BCL2L12, BCL2L13, BCL6B, BCL7A, BCL7B, BCLAF1, BCLAF3, BCO1, BCORL1,
BCR, BDKRB2, BDP1, BECN1, BEGAIN, BEND7, BEST3, BEX4, BEX5, BFAR, BHMT2, BICC1, BICD1, BICDL1, BICRA, BICRAL, BIRC6, BKGD, BLM, BLNK, BLTP1, BLTP3A, BLTP3B, BMAL1, BMAL2,
BMP2K, BMP7, BMPR1B, BMPR2, BMS1, BNC2, BNIP1, BOD1, BOD1L1, BOK, BOLL, BORCS5, BPGM, BPHL, BPI, BPIFA1, BPIFA3, BPIFB4, BPTF, BRAF, BRAT1, BRCA1, BRCC3, BRD10, BRD3,
BRD9, BRF1, BRIP1, BRME1, BRMS1L, BRSK1, BRSK2, BRWD1, BRWD3, BSG, BSN, BST1, BTAF1, BTBD1, BTBD10, BTBD2, BTBD7, BTBD9, BTC, BTF3, BTG1, BTN2A2, BTN3A2, BTN3A3, BUB1B,
BUD23, C12orf57, C12orf75, C12orf76, C14orf180, C16orf89, C18orf54, C19orf12, C19orf25, C19orf44, C19orf47, C1orf159, C1orf174, C1orf198, C1orf21, C1orf216, C1QL2, C1QL3, C1QTNF9, C1RL, C1S, C2, C21orf91, C22orf39, C2CD2,
C2CD2L, C2orf42, C2orf76, C3orf38, C3orf52, C4orf17, C5AR1, C5orf34, C5orf46, C6orf89, C8orf58, C9orf72, C9orf85, CA12, CA13, CA3, CA9, CAB39, CABCOCO1, CABIN1, CABLES1, CABLES2, CABP1, CABYR, CACFD1,
CACNA1A, CACNA1B, CACNA1D, CACNA1E, CACNA1G, CACNA1H, CACNA2D1, CACNA2D3, CACNB2, CACNG1, CACUL1, CAD, CADM2, CADPS2, CALCOCO2, CALCR, CALM2, CALML6, CALU, CAMK1D, CAMK4, CAMKK2, CAMKMT, CAMSAP1, CAMSAP3,
CAMTA1, CAND2, CANX, CAP1, CAPG, CAPN1, CAPN10, CAPN12, CAPN2, CAPN3, CAPRIN1, CAPRIN2, CAPS2, CAPZB, CARD19, CARD9, CARHSP1, CARMIL1, CARNS1, CASK, CASKIN1, CASP12, CASP2, CASP6, CAST,
CASZ1, CAT, CATSPER4, CATSPERD, CATSPERE, CATSPERG, CATSPERQ, CAV1, CBL, CBLB, CBX7, CC2D1A, CCAR1, CCDC102B, CCDC106, CCDC117, CCDC12, CCDC125, CCDC13, CCDC136, CCDC137, CCDC14, CCDC144A, CCDC146, CCDC149,
CCDC15, CCDC150, CCDC152, CCDC154, CCDC157, CCDC159, CCDC167, CCDC171, CCDC174, CCDC178, CCDC18, CCDC191, CCDC24, CCDC3, CCDC34, CCDC40, CCDC50, CCDC63, CCDC7, CCDC73, CCDC77, CCDC81, CCDC85A, CCDC85C, CCDC88B,
CCDC9, CCDC91, CCDC93, CCHCR1, CCL11, CCL23, CCM2, CCNB1IP1, CCNG2, CCNH, CCNJL, CCP110, CCSAP, CCSER2, CCT4, CCT5, CCT6B, CCZ1, CCZ1B, CD101, CD109, CD180, CD200, CD200R1, CD276,
CD2BP2, CD36, CD40, CD47, CD59, CD7, CD72, CD74, CD82, CD83, CD99, CDAN1, CDC16, CDC23, CDC25B, CDC25C, CDC26, CDC27, CDC40, CDC42, CDC42BPA, CDC42EP3, CDC5L, CDC6, CDC7,
CDC73, CDCA2, CDCA7L, CDCA8, CDH11, CDH13, CDH15, CDH20, CDH24, CDH26, CDH4, CDH9, CDHR2, CDIPT, CDK1, CDK10, CDK11B, CDK12, CDK18, CDK19, CDK20, CDK2AP1, CDK5RAP1, CDK8, CDKAL1,
CDKL2, CDKL3, CDNF, CDO1, CDR2, CDT1, CEACAM19, CEACAM20, CEACAM6, CECR2, CELA2A, CELF1, CELF2, CELF4, CELF5, CELSR3, CEMIP2, CENATAC, CENPC, CENPE, CENPF, CENPH, CENPQ, CENPV, CENPW,
CENPX, CEP112, CEP120, CEP131, CEP15, CEP152, CEP162, CEP164, CEP170, CEP170B, CEP192, CEP250, CEP295, CEP350, CEP57L1, CEP83, CEP85, CEP85L, CEP89, CEPT1, CERK, CERS3, CERS4, CERS5, CERS6,
CERT1, CES1, CES2, CES3, CETN2, CFAP100, CFAP126, CFAP161, CFAP210, CFAP251, CFAP43, CFAP46, CFAP53, CFAP58, CFAP91, CFDP1, CFHR4, CGA, CHAF1A, CHAF1B, CHCHD1, CHD1, CHD2, CHD3, CHD4,
CHD5, CHD6, CHD7, CHD8, CHD9, CHFR, CHIC1, CHID1, CHP1, CHRD, CHRDL2, CHRNA10, CHRNA2, CHRNA3, CHST10, CHTF18, CIAO2A, CIC, CIITA, CIMAP1D, CIMAP3, CIP2A, CITED2, CIZ1, CLASP1,
CLASP2, CLASRP, CLCN5, CLCN6, CLCN7, CLDN7, CLEC10A, CLEC16A, CLEC2D, CLEC4E, CLEC6A, CLGN, CLIC1, CLIC2, CLIC4, CLIP1, CLK2, CLMN, CLN6, CLN8, CLPTM1, CLPX, CLSTN2, CLTC, CLVS1,
CMC1, CMPK1, CMTM5, CMTM6, CMTM7, CMYA5, CNBD1, CNBD2, CNIH2, CNKSR1, CNKSR2, CNKSR3, CNMD, CNN2, CNNM4, CNOT1, CNOT10, CNOT2, CNOT4, CNOT6, CNOT6L, CNOT8, CNOT9, CNST, CNTD1,
CNTLN, CNTN5, CNTNAP1, CNTNAP3, CNTNAP4, CNTRL, CNTROB, COA6, COBL, COG1, COG2, COG3, COG5, COG6, COG8, COIL, COL11A2, COL14A1, COL15A1, COL16A1, COL18A1, COL19A1, COL21A1, COL25A1, COL28A1,
COL4A4, COL5A1, COL5A3, COL6A5, COL7A1, COL9A3, COLEC12, COLGALT1, COMMD10, COMMD6, COMMD7, COP1, COPB2, COPS2, COPS3, COPS4, COPZ2, COQ10B, COQ5, COQ6, CORO1B, CORO1C, CORO2A, CORO6, COX20,
COX6B2, COX7A2, CPAMD8, CPAP, CPB2, CPE, CPEB1, CPED1, CPLANE1, CPLX1, CPNE1, CPNE3, CPNE5, CPPED1, CPSF1, CPSF2, CPSF3, CPSF6, CPSF7, CPTP, CPVL, CPXM1, CPXM2, CPZ, CR1,
CRACR2A, CRACR2B, CRADD, CREB1, CREB3, CREB5, CREBBP, CRELD1, CRELD2, CREM, CRIP2, CRISPLD1, CROCC, CRTC1, CRY1, CRY2, CRYBG1, CRYBG2, CRYBG3, CSE1L, CSF1, CSF1R, CSF2RA, CSF2RB, CSMD1,
CSMD2, CSMD3, CSNK1G2, CSPP1, CSRNP3, CSRP1, CST2, CTDP1, CTDSP1, CTDSP2, CTDSPL2, CTH, CTHRC1, CTIF, CTNNAL1, CTNNB1, CTNNBL1, CTNND2, CTPS1, CTSB, CTSV, CTSZ, CTTN, CTTNBP2, CTTNBP2NL,
CTU2, CTXN2, CUL1, CUL4A, CUL4B, CUL5, CUL7, CUL9, CUX1, CUX2, CWC15, CWC22, CWC25, CWF19L2, CYB561D1, CYB5B, CYB5R1, CYB5R3, CYFIP1, CYP26C1, CYP27A1, CYP2D6, CYP39A1, CYP4V2, CYP51A1,
CYREN, CYRIA, CYTIP, DAB2, DAB2IP, DACT1, DAGLB, DAPK1, DBF4, DBNL, DBP, DCAF12, DCAF15, DCAF17, DCAF4, DCAF7, DCAKD, DCBLD1, DCBLD2, DCC, DCDC1, DCDC2, DCHS2, DCK, DCLRE1C,
DCP2, DCST2, DCTN2, DCTN5, DCUN1D1, DDB1, DDIAS, DDIT3, DDOST, DDR1, DDR2, DDRGK1, DDX1, DDX10, DDX12B, DDX18, DDX20, DDX31, DDX39A, DDX3X, DDX4, DDX41, DDX42, DDX43, DDX46,
DDX5, DDX50, DDX54, DDX6, DDX60, DDX60L, DEAF1, DECR1, DEDD2, DENND1A, DENND1C, DENND2A, DENND2B, DENND2C, DENND3, DENND4A, DENND4B, DENND4C, DENND5B, DEPDC1B, DEPDC7, DERA, DES, DET1, DFFB,
DGAT1, DGCR5, DGCR6, DGCR8, DGKA, DGKD, DGKG, DGKI, DGKZ, DHCR24, DHDDS, DHDH, DHFR2, DHODH, DHRS12, DHRS13, DHTKD1, DHX16, DHX34, DHX35, DHX36, DHX37, DHX57, DHX8, DIAPH1,
DIAPH2, DIMT1, DIP2A, DIP2B, DIPK2A, DIPK2B, DIRC3, DIS3, DIXDC1, DKK1, DKKL1, DLC1, DLEC1, DLEU2, DLG2, DLG3, DLG4, DLG5, DLGAP5, DLL4, DLST, DLX1, DMAC2, DMC1, DMGDH,
DMPK, DMTF1, DMTN, DMXL2, DNA2, DNAAF19, DNAAF4, DNAAF9, DNAH1, DNAH12, DNAH14, DNAH17, DNAH3, DNAH5, DNAH6, DNAH7, DNAH8, DNAH9, DNAI4, DNAJA2, DNAJB12, DNAJB14, DNAJB5, DNAJC1, DNAJC13,
DNAJC15, DNAJC17, DNAJC19, DNAJC21, DNAJC22, DNAJC27, DNAJC4, DNAJC7, DNASE1L2, DND1, DNER, DNHD1, DNM1L, DNM2, DNMBP, DNPEP, DNTTIP1, DOCK1, DOCK10, DOCK3, DOCK4, DOCK5, DOCK7, DOCK9, DOHH,
DOP1A, DOP1B, DPAGT1, DPEP2, DPF2, DPH1, DPH5, DPH6, DPP10, DPP3, DPP4, DPP7, DPPA3, DPY19L1, DPY19L2, DPY19L4, DPYSL2, DPYSL3, DPYSL4, DPYSL5, DRAM1, DRC11, DRC8, DRC9, DRG2,
DRICH1, DSC3, DSCAM, DSCAML1, DSEL, DSN1, DSP, DSTYK, DTD2, DTNA, DTNBP1, DTX3L, DTYMK, DUOX1, DUOX2, DUS3L, DUSP10, DUSP19, DYNC1I2, DYNC1LI1, DYNC1LI2, DYNC2H1, DYNC2I1, DYNC2LI1, DYNLRB1,
DYNLT4, DYNLT5, DYRK3, DZIP1, DZIP3, E2F3, E2F4, E4F1, EAF1, EAPP, EARS2, EBAG9, EBF3, EBF4, ECE1, ECH1, ECT2, ECT2L, EDARADD, EDEM3, EDIL3, EEF1A1, EEF1AKMT2, EEF1B2, EEF1D,
EEF2K, EEFSEC, EEPD1, EFCAB12, EFCAB13, EFCAB5, EFCAB6, EFEMP1, EFHD1, EFNB3, EFR3A, EGFL7, EGR1, EHBP1L1, EHD4, EHMT2, EIF1, EIF1AX, EIF2AK1, EIF2AK2, EIF2AK3, EIF2AK4, EIF2B4, EIF2S3, EIF3A,
EIF3D, EIF3H, EIF3J, EIF3K, EIF3L, EIF4A2, EIF4B, EIF4E3, EIF4ENIF1, EIF4G1, EIF4G3, EIF5, EIF5B, EIPR1, ELAC1, ELAC2, ELANE, ELAPOR2, ELAVL1, ELL, ELMO2, ELMOD1, ELOVL1, ELOVL6, ELP1,
ELP2, EMB, EMC1, EMC7, EMC8, EMCN, EME1, EMID1, EMILIN1, EMILIN2, EML2, EML3, EML4, EML6, EMP2, EMP3, EMSY, ENAH, ENDOD1, ENDOV, ENG, ENGASE, ENOSF1, ENOX1, ENOX2,
ENPEP, ENPP3, ENPP6, ENTPD7, ENTR1, EP300, EP400, EPAS1, EPB41L1, EPB41L2, EPB41L3, EPB41L4A, EPHA1, EPHA5, EPHB1, EPHB2, EPHB4, EPHB6, EPHX2, EPM2A, EPN1, EPN2, EPS15L1, EPS8, EQTN,
ERBB2, ERBB3, ERC1, ERCC1, ERGIC2, ERH, ERI1, ERI3, ERLIN1, ERN1, ERN2, ERO1B, ESAM, ESCO1, ESCO2, ESPL1, ESRRA, ESS2, ESYT2, ETF1, ETNPPL, ETS1, ETV1, ETV6, EVA1C,
EVC, EVI5, EVI5L, EVL, EWSR1, EXD3, EXOC6, EXOSC7, EXOSC8, EXOSC9, EYA2, EYA3, EZH1, EZH2, EZR, F11R, F12, F13A1, F8, FAAH2, FAAP100, FAAP20, FADS1, FADS3, FAF2,
FAHD2B, FAM107B, FAM114A2, FAM117B, FAM120B, FAM124B, FAM135A, FAM13B, FAM149A, FAM149B1, FAM151B, FAM161A, FAM162B, FAM168A, FAM171A2, FAM171B, FAM177A1, FAM178B, FAM182B, FAM184A, FAM184B, FAM193A, FAM204A, FAM20A, FAM216A,
FAM221A, FAM227A, FAM228B, FAM234A, FAM32A, FAM91A1, FANCA, FANCD2, FANCE, FANCI, FANCL, FANCM, FAP, FAR2, FARP1, FARP2, FARSB, FASTK, FASTKD1, FASTKD2, FAT4, FATE1, FAU, FBF1, FBH1,
FBLIM1, FBLN1, FBLN2, FBN1, FBP1, FBRSL1, FBXL13, FBXL16, FBXL18, FBXL2, FBXL20, FBXL6, FBXO11, FBXO15, FBXO25, FBXO27, FBXO31, FBXO32, FBXO34, FBXO38, FBXO42, FBXO6, FBXO7, FBXW2, FBXW7,
FBXW8, FCER1G, FCGBP, FCGR2A, FCGR3A, FCGR3B, FCHSD1, FCMR, FCN1, FCN3, FCRL5, FER, FERMT2, FERRY3, FES, FGD2, FGD5, FGF1, FGF11, FGF13, FGFR3, FGGY, FH, FHAD1, FHIP1A,
FHIP2A, FHIP2B, FHL1, FHOD1, FHOD3, FIG4, FIGNL2, FILIP1, FIRRM, FKBP3, FLI1, FLII, FLNA, FLNB, FLT1, FLT3, FLT4, FLVCR1, FLYWCH1, FMN2, FMNL2, FMNL3, FN1, FNBP4, FNDC1,
FNDC3A, FNDC3B, FNDC5, FNIP2, FOCAD, FOLH1, FOSL1, FOXA1, FOXI1, FOXJ2, FOXJ3, FOXN1, FOXO1, FOXP3, FOXRED1, FRA10AC1, FREM2, FRG1, FRK, FRMD4A, FRMD8, FRS2, FRS3, FRY, FRYL,
FRZB, FSD1, FSD1L, FSTL1, FSTL3, FSTL5, FUBP1, FUBP3, FUT3, FUZ, FXR1, FXR2, FYB2, FYCO1, FYN, FYTTD1, FZD6, FZR1, G3BP1, G6PC3, GAB3, GABBR1, GABBR2, GABRB2, GABRB3,
GABRG2, GABRG3, GADD45GIP1, GAK, GAL3ST3, GALC, GALE, GALK2, GALNT14, GALNT15, GALNT16, GALNT18, GALNT2, GALNT5, GALNT7, GALNTL5, GAMT, GANAB, GANC, GAPDH, GAPVD1, GAREM1, GARNL3, GARRE1, GART,
GATA3, GATAD2B, GATB, GATD1, GATD3, GBA2, GBE1, GBF1, GBP1, GBP4, GC, GCC2, GCDH, GCGR, GCM2, GCN1, GDA, GDI2, GDPD1, GEMIN5, GEMIN7, GEN1, GET4, GFM2, GFOD2,
GFPT2, GFRA2, GGA2, GGCX, GGNBP2, GGT1, GGT5, GHITM, GHR, GHRLOS, GID8, GIGYF1, GIGYF2, GIMAP4, GIN1, GINS1, GINS2, GJA4, GK, GLB1L2, GLB1L3, GLCCI1, GLDC, GLE1, GLG1,
GLI2, GLIS3, GLMN, GLMP, GLRA2, GLRA3, GLT8D1, GLUL, GM2A, GMCL1, GMEB2, GMFB, GMFG, GMIP, GMPR2, GMPS, GNA14, GNAI3, GNAO1, GNAS, GNB1L, GNB5, GNG11, GNL3L, GNPTAB,
GOLGA1, GOLGA2, GOLGA3, GOLGA4, GOLGA7, GOLGA8T, GOLGB1, GOLM1, GOLT1B, GON4L, GOT2, GPA33, GPAT3, GPAT4, GPATCH1, GPATCH2, GPBP1, GPBP1L1, GPC1, GPC3, GPC4, GPD2, GPHN, GPI, GPLD1,
GPM6A, GPN1, GPR107, GPR132, GPR155, GPR158, GPR160, GPR35, GPS2, GPX7, GRAMD1A, GRAMD1C, GRAMD2B, GRAMD4, GRAP2, GRB2, GRB7, GREB1, GRHL3, GRHPR, GRIA3, GRIA4, GRID1, GRID2, GRID2IP,
GRIK2, GRIK3, GRIN2A, GRIN2D, GRIP2, GRIPAP1, GRK2, GRK3, GRK4, GRK7, GRM1, GRM2, GRM4, GRM8, GRN, GRPEL1, GRTP1, GSDMA, GSDMB, GSDMC, GSDME, GSE1, GSN, GSTA4, GSTM3,
GSTM5, GSTO1, GSTZ1, GTF2A2, GTF2F1, GTF2IRD1, GTF3C1, GTF3C2, GTF3C4, GTPBP1, GTPBP4, GTPBP8, GUCA1C, GUCY1A1, GUCY1B1, GUF1, GUSB, GYG1, GYPE, H2BC12, H3-3B, HABP4, HACD3, HACD4, HACL1,
HACL2, HADH, HAL, HAPSTR1, HARS1, HAT1, HAUS6, HAVCR2, HBM, HBS1L, HCG17, HCG27, HCK, HCLS1, HCN1, HCRTR2, HDAC1, HDAC10, HDAC11, HDAC3, HDAC4, HDAC5, HDAC6, HDAC7, HDAC9,
HDDC2, HDGFL2, HDHD3, HDHD5, HDLBP, HEATR1, HEATR3, HEATR5A, HEATR5B, HEATR6, HEBP2, HECTD1, HECTD3, HECTD4, HECW1, HECW2, HELB, HELQ, HELZ, HELZ2, HEMK2, HEPH, HEPHL1, HERC1, HERC2,
HERC3, HERC4, HERC6, HERPUD2, HEY1, HGF, HGS, HHAT, HHIP, HHLA1, HIBCH, HID1, HIF1A, HIF3A, HIKESHI, HIP1, HIPK1, HIPK3, HIRA, HIVEP2, HK3, HKDC1, HLA-A, HLA-B, HLA-C,
HLA-DPA1, HLA-DPB1, HLA-DQA1, HLA-DQB1, HLA-DQB2, HLA-DRB1, HLA-DRB5, HLTF, HM13, HMCN1, HMG20B, HMGA1, HMGCR, HMGCS2, HMGXB3, HMHB1, HMMR, HNF4G, HNRNPA1L2, HNRNPA2B1, HNRNPA3, HNRNPAB, HNRNPDL, HNRNPL, HNRNPLL,
HOOK1, HOPX, HOXA1, HOXB-AS3, HOXD10, HOXD8, HPS3, HPS4, HPS5, HPSE2, HS3ST3B1, HSCB, HSD11B1L, HSD17B13, HSF2, HSP90B1, HSPA12B, HSPA13, HSPA14, HSPA4, HSPA4L, HSPA8, HSPBAP1, HSPBP1, HTR2C,
HTRA2, HTT, HUNK, HUS1, HUWE1, HYDIN, HYOU1, IAH1, IARS1, IARS2, IBTK, ICA1, ICA1L, ICAM3, ICE1, ICE2, ID3, ID4, IDH2, IDI2-AS1, IDNK, IDO2, IDS, IDUA, IFFO1,
IFI30, IFI44, IFI6, IFNAR1, IFRD1, IFRD2, IFT122, IFT140, IFT52, IFT54, IFT56, IFT74, IFT88, IGBP1, IGDCC3, IGDCC4, IGF2-AS, IGF2BP3, IGF2R, IGFBP4, IGFBP7, IGFBPL1, IGFL2, IGFLR1, IGFN1,
IGHMBP2, IGSF11, IGSF5, IGSF8, IGSF9, IGSF9B, IHO1, IKBIP, IKZF3, IL12RB1, IL12RB2, IL16, IL17RD, IL18BP, IL1R1, IL1RAP, IL1RAPL1, IL20RA, IL33, IL36G, IL4R, IL5RA, IL6R, ILDR1, ILDR2,
ILKAP, IMP4, IMPA2, IMPDH1, IMPG1, INAVA, ING4, INO80, INO80C, INO80D, INPP1, INPP4A, INPP5A, INPP5B, INPP5E, INSC, INSIG2, INTS1, INTS10, INTS11, INTS15, INTS2, INTS3, INTS4, INTS6L,
INTS7, INTS8, INTS9, IP6K1, IP6K2, IPO11, IPO13, IPO4, IPO5, IPPK, IQCB1, IQCK, IQGAP1, IQGAP2, IQGAP3, IQSEC3, IRAG1, IRAK1, IRAK2, IRAK4, IREB2, IRF2BP2, IRGM, IRX5, ISLR2,
ITFG2, ITGA1, ITGA11, ITGA3, ITGA8, ITGAL, ITGAV, ITGAX, ITGB3, ITGB5, ITGB6, ITGBL1, ITIH4, ITIH5, ITK, ITM2C, ITPR1, ITPR2, ITPRID2, ITPRIPL2, ITSN2, IZUMO1R, JAG1, JAG2, JAK3,
JAKMIP1, JAM2, JAML, JARID2, JAZF1, JDP2, JHY, JMJD1C, JMJD6, JMJD8, JPH3, JRKL, KALRN, KANK1, KANK3, KANK4, KANSL2, KANSL3, KARS1, KAT14, KAT2B, KAT6A, KAT7, KATNA1, KATNAL1,
KATNIP, KAZN, KCNA1, KCNB1, KCNC1, KCNC2, KCNC4, KCNE3, KCNE4, KCNJ16, KCNK10, KCNK7, KCNMA1, KCNMB4, KCNN1, KCNQ2, KCNQ3, KCNQ5, KCNU1, KCP, KCTD1, KCTD10, KCTD15, KCTD17, KCTD18,
KCTD19, KCTD2, KDM1A, KDM2A, KDM2B, KDM3B, KDM4B, KDM5A, KDM5B, KDM5D, KDM6A, KDM6B, KDM8, KEL, KHDC4, KHDRBS1, KHDRBS2, KHSRP, KIAA0232, KIAA0319, KIAA0513, KIAA0586, KIAA0753, KIAA0930, KIAA1210,
KIAA1217, KIAA1614, KIAA1671, KIAA1755, KIAA2012, KIAA2013, KICS2, KIDINS220, KIF11, KIF14, KIF16B, KIF17, KIF18A, KIF18B, KIF1B, KIF20A, KIF20B, KIF21B, KIF22, KIF25, KIF26A, KIF27, KIF2C, KIF3A, KIF4A,
KIF5A, KIF5B, KIF6, KIF9, KIFAP3, KIFC3, KIN, KIR3DL2, KIRREL2, KIRREL3, KIT, KIZ, KLC4, KLF10, KLF11, KLF13, KLF3, KLF7, KLHDC1, KLHDC10, KLHDC3, KLHL1, KLHL13, KLHL15, KLHL17,
KLHL22, KLHL24, KLHL4, KLHL42, KLHL5, KLKB1, KLRG1, KMT2A, KMT2B, KMT2C, KMT2D, KMT5A, KNDC1, KNSTRN, KNTC1, KPNA4, KPNA5, KPNB1, KRABD3, KRI1, KRIT1, KRT16, KRT2, KRT23, KRT33A,
KRT72, KRT76, KRT82, KSR1, KTN1, KXD1, L3HYPDH, L3MBTL3, L3MBTL4, LAD1, LAMA1, LAMB1, LAMB3, LAMB4, LAMC2, LAMP1, LAPTM4B, LARP4B, LARS1, LATS2, LAX1, LAYN, LBP, LCAT, LCMT1,
LCN8, LCORL, LDAH, LDB1, LEF1, LEF1-AS1, LEKR1, LEO1, LEP, LEPR, LEPROTL1, LETM1, LETM2, LETMD1, LGALS3, LGALS3BP, LGALS8, LGMN, LGR4, LGR5, LHFPL5, LHPP, LHX6, LIF, LIFR,
LIG3, LILRA1, LILRA2, LILRA3, LILRB3, LILRB4, LILRB5, LIMA1, LIMCH1, LIMD1, LIME1, LIMK1, LIMK2, LIMS1, LIN28B, LIN7B, LIN7C, LIN9, LINC-ROR, LINC00174, LINC00205, LINC00265, LINC00269, LINC00605, LINC00839,
LINC00910, LINC00940, LINC00954, LINC00957, LINC01551, LINC02203, LINC02610, LINC02693, LINC02860, LINC02873, LINC02909, LINC02982, LINC03009, LINC03040, LIPA, LIPG, LIPM, LITAF, LMAN2L, LMBR1, LMBR1L, LMBRD1, LMF1, LMF2, LMNB2,
LMO1, LMO2, LMO4, LMO7, LMTK2, LNPEP, LOC100505912, LOC100652768, LOC285762, LOC401557, LOC643441, LONRF1, LONRF2, LPA, LPCAT2, LPCAT4, LPIN1, LPIN2, LPP, LPXN, LRBA, LRCH1, LRCH4, LRFN5, LRIF1,
LRP1, LRP10, LRP1B, LRP3, LRP6, LRP8, LRPPRC, LRRC1, LRRC20, LRRC23, LRRC27, LRRC31, LRRC36, LRRC40, LRRC42, LRRC45, LRRC49, LRRC71, LRRC74A, LRRC8A, LRRC8C, LRRC9, LRRFIP1, LRRFIP2, LRRIQ1,
LRRIQ4, LRRK1, LRRK2, LRRN4, LRSAM1, LRWD1, LSG1, LSM1, LSM14A, LTBP1, LTBP2, LTBP3, LTBR, LTF, LTO1, LUC7L, LUC7L3, LVRN, LY6G5B, LYN, LYPD5, LYPLAL1, LYSMD4, LYST, LYZL6,
LZTR1, M1AP, M6PR, MACC1, MACF1, MACROD1, MAD1L1, MADD, MAEA, MAGEC1, MAGEC3, MAGI1, MAGI2, MAGI3, MAK, MAMDC4, MAMSTR, MAN1A1, MAN1B1, MAN1C1, MAN2A1, MAN2A2, MAN2B1, MAN2B2, MAN2C1,
MAP1B, MAP1LC3A, MAP2, MAP2K1, MAP2K2, MAP2K4, MAP2K7, MAP3K1, MAP3K12, MAP3K13, MAP3K15, MAP3K2, MAP3K4, MAP3K7, MAP4K1, MAP4K2, MAP4K3, MAP4K4, MAP4K5, MAP7, MAP7D1, MAPDA, MAPK1, MAPK10, MAPK12,
MAPK13, MAPK4, MAPK6, MAPK8, MAPK8IP3, MAPK9, MAPKAPK5, MAPRE1, MARCHF2, MARCHF6, MARCHF7, MARCO, MARF1, MARK1, MARK2, MARK4, MAST1, MAST2, MAST3, MAST4, MASTL, MAT1A, MAT2A, MAZ, MBD5

Disease: sarcoma
A cell type cancer that has material basis in abnormally proliferating cells derives from embryonic mesoderm.
Identifier: DOID:1115
Synonyms: connective and soft tissue neoplasm; sarcomas; tumor of soft tissue and skeleton
Parent terms: is a cell type cancer; is a Connective and Soft Tissue Neoplasms
Child terms with annotated genes: angiosarcoma (22); soft tissue sarcoma (1); bone sarcoma (90); malignant fibrous histiocytoma (4); leiomyosarcoma (18); central nervous system sarcoma (5); breast sarcoma (3); germ cell and embryonal cancer (71); small cell sarcoma (6); fibrosarcoma (16); Ewing sarcoma (15); liposarcoma (8); muscle cancer (72); clear cell sarcoma (1); spindle cell sarcoma (2); carcinosarcoma (3251); alveolar soft part sarcoma (2); uterine corpus sarcoma (1); endometrial stromal tumor (1); synovial sarcoma (11); epithelioid sarcoma (1); dendritic cell sarcoma (1); Kaposi's sarcoma (9); myeloid sarcoma (3); Phyllodes Tumor (18); Experimental Sarcoma (9); undifferentiated sarcoma (5)
